regulation of vesicle size
Macaca mulatta, Gene Ontology annotations

Any process that modulates the size of a vesicle.

Identifier: GO:0097494
Parent terms: is a regulation of cellular component size
Child terms with annotated genes: regulation of endosome size (1)
Aspect: biological process
Evidence codes: IEA electronic annotation

Genes annotated directly: involved in, IEA (4):
AP2M1 PICALM RAB22A RAB3B

Further genes annotated to more specific terms (1):
ALS2
